# collagen V binding

Organism: Gallus gallus
Source: Gene Ontology annotations
Aspect: molecular function
Evidence codes: IBA biological aspect of ancestor; IEA electronic annotation

Binding to a type V collagen trimer.

Genes annotated directly (2):
- THBS1 (thrombospondin 1): enables, IEA
- ECM2 (extracellular matrix protein 2): enables, IBA; IEA

Identifier: GO:0070052
Parent terms: is a collagen binding
